Organism: Caenorhabditis elegans
Source: WormBase anatomy annotations

Genes expressed here (6):
- egl-18 (Putative transcription factor egl-18): WBPaper00004833
- elt-6 (Transcription factor elt-6): WBPaper00040986; WBPaper00004833
- hcp-3 (Histone H3-like centromeric protein hcp-3): uncertain, WBPaper00005281
- hlh-2 (Helix-loop-helix protein hlh-2): WBPaper00002826
- nhr-2 (Nuclear hormone receptor family member nhr-2): uncertain, WBPaper00002779
- pes-1 (Forkhead box protein pes-1): WBPaper00001926

Genes expressed here: WBPaper00040986 (22):
- lsy-27 (Zinc finger protein lsy-27)
- ceh-41 (Homeobox domain-containing protein)
- T22C8.3 (C2H2-type domain-containing protein)
- dsl-1 (Delta-like protein dsl-1)
- fkh-4 (Forkhead box protein fkh-4)
- cdc-5L (Cell division cycle 5-like protein)
- swsn-7 (ARID domain-containing protein;SWI/SNF chromatin remodeling complex subunit swsn-7)
- ceh-43 (Homeobox domain-containing protein;Homeobox protein ceh-43)
- egl-27 (Egg-laying defective protein 27;GATA-type domain-containing protein)
- R144.3 (C2H2-type domain-containing protein)
- alr-1 (Homeobox ARX homolog alr-1)
- pbrm-1 (Bromo domain-containing protein;HMG box domain-containing protein)
- eef-1A.1 (Elongation factor 1-alpha)
- F16B12.6 (DUF7747 domain-containing protein)
- die-1 (C2H2-type domain-containing protein)
- moe-3 (CCCH-type zinc finger protein moe-3)
- lin-26 (Transcription factor lin-26)
- gadr-1 (pseudo)
- C25D7.10 (TPT domain-containing protein)
- saeg-2 (Suppressor of activated egl-4 protein 2)
- C50F7.5 (Basic proline-rich protein)
- ceh-21 (Homeobox protein ceh-21)

Structure: ABalpppaa
embryonic cell
Identifier: WBbt:0006400
Parent terms: is a embryonic cell
